MAX (MYC associated transcriptional regulator X)
Homo sapiens, ChEA3 tissue library, heart

Content: genes co-expressed with the factor in samples of this tissue

Co-expressed genes (300):
VMA12, ACYP2, RGP1, TSPAN33, CAMTA2, SEPTIN7P2, TXNL4B, CWF19L1, WDR24, ZNF383, SLC24A3, WHAMMP3, LAT, ZC3H6, TMSB4XP4, DAAM2, PPHLN1, DNAJB14, SRP19, FARSB, GIN1, STK10, POLR3G, CTC-281F24.3, MPPE1,
ELK1, RHCE, ZNF789, SLC35B1, CTD-2521M24.4, PPIL6, TPT1P9, KLF3, ACTG1P12, TREML1, RP11-248E9.7, AL353662.1, CCDC87, VKORC1L1, STON2, SLC10A3, BMI1, STMP1, PARPBP, JSRP1, EYA3, FAM117B, GTF2A2, CERT1, RNF103,
INKA2, MALSU1, RBM10, TMEM209, MAD2L1, MRPS16, TXNDC12, CFAP69, TNFAIP2, DNM3, PIAS1, RNF169, OAZ2, IRGQ, ZNF384, NUDCD3, NPC1, VPS26C, CHTF8, DDI2, HADH, ZNF252P, STIM1, SCYL2, EXOC4,
H2AC6, GABARAPL2, TMEM258, ABL2, EIF4E, TRIM13, FBXO38, ANK1, TTC7B, NUP133, EHD4, FAM168B, GRK6, ATG2B, H2BC18, WBP2, NCOR1, G3BP2, LARP4B, RIOK3, SP2, ARID3B, RANGAP1, TMX3, SLC35E1,
PFDN5, RXRA, PRKAR2B, CHPF2, PCSK7, IDS, IFNAR2, HERC2, GOLM1, GPS2, CALM1, PSMD7, THTPA, COX20, LGALS9, KIAA0040, CCDC32, AP4B1, MOSMO, NAA60, RBFA, ZBED1, RNASE4, AKTIP, MTRF1L,
SLC25A18, GABARAP, TIRAP, SPAAR, CASP1, POLR1H, UBE2L3, NINJ2, LAP3, PSMB9, TRAF3IP3, CELF6, MRPL36, KIF9, NUDT7, MED4, EMG1, POLDIP2, TICAM2, GBGT1, RP13-512J5.1, ZNF341, RITA1, AAMDC, SERGEF,
RGS5, IQSEC3, NSFL1C, AC097374.2, REP15, NOL12, CENPBD1P, ADIRF, SULT1A3, YPEL3, OAS1, RP11-574K11.31, VXN, MYADM, PRR34, PINK1, RP11-274B21.2, SYNM, ARIH2, FGF14, ZFP92, AP003419.11, RP11-434D12.1, INTS12, PRPF18,
SNAPC5, NANOS1, RHBDL2, CD33, C6orf47, MRPS2, HSD17B3, RP11-134G8.6, RP11-106M3.2, EIF4ENIF1, PDPK1, SLC35G2, LSM1, RP11-419C5.2, ANXA2R, CBR3, UCHL3, PDXDC1, AP000347.4, TGFBR3L, NFATC3, PLGLB1, OR7E47P, ABHD16A, MTLN,
C10orf143, SP110, CTXND1, AGAP9, PIK3R6, ATG101, RP11-949J7.8, INCA1, EEF2KMT, PIGBOS1, ZNF337, RP11-574E24.3, MDP1, AK1, RAI2, TSLP, RPL23AP1, SIGLEC16, SULT1A4, CD48, SAXO2, ATP6AP1L, LILRA6, OVCA2, RP11-96C23.11,
GABARAPL1, FLRT1, SRARP, RP11-903H12.5, ERVK3-1, FAM182B, TLR2, RP11-467J12.4, MSH5-SAPCD1, AC004980.9, RP11-295P9.13, C1QTNF9B, PTCHD3P1, SLC25A51, ZFP41, ADAD2, DIRAS1, SLC30A5, BCORP1, MISFA, RAB28P5, SLC16A6, RP11-384K6.6, ZSWIM9, BBS12,
BEND3P1, VPS11, ZDHHC4, ADH1C, MALL, CBY1, FTCDNL1, BMS1P8, RPL23AP87, AC006116.20, APOBEC3A, RP1-283E3.4, SEC16B, RRN3P3, RP11-236F9.2, LMLN, ZNF404, NBEAP1, KIF28P, FSIP1, VDAC1P8, PABPC1P4, SLC25A1P5, RP11-848P1.9, IL2RA,
RPS4XP16, GLUD1P3, NUDT14, RP11-795F19.5, SULT1A2, ANKRD20A17P, FBXW10B, HSD17B13, SLC5A10, RP11-515E23.1, SHISAL2A, CD99P1, RP3-461F17.3, MAFIP, HCG27, LRTM3, HMGN2P46, HLA-J, TCP10L, TRDC, RP11-697N18.3, CTD-3088G3.8, CCNQ, BPHL, GJA9
